GO term: HCN channel complex
Species: Rattus norvegicus
Database: Gene Ontology annotations
Description: A cation ion channel with a preference for K+ over Na+ ions, which is activated by membrane hyperpolarization, and consists of a tetramer of HCN family members. Some members of this family (HCN1, HCN2 and HCN4) are also activated when cAMP binds to their cyclic nucleotide binding domain (CNBD). Channel complexes of this family play an important role in the control of pacemaker activity in the heart.
Identifier: GO:0098855
Synonyms: K/Na hyperpolarization-activated cyclic nucleotide-gated channel complex; potassium/sodium hyperpolarization-activated cyclic nucleotide-gated channel complex
Parent terms: is a voltage-gated potassium channel complex
Aspect: cellular component
Evidence codes: IBA biological aspect of ancestor; IEA electronic annotation; ISO sequence orthology; ISS sequence or structural similarity

Genes annotated directly (4):
- Hcn1 (hyperpolarization-activated cyclic nucleotide-gated potassium channel 1): part of, ISS; IBA; IEA; ISO
- Hcn2 (hyperpolarization activated cyclic nucleotide gated potassium and sodium channel 2): part of, IBA; IEA; ISO
- Hcn3 (hyperpolarization-activated cyclic nucleotide-gated potassium channel 3): part of, IBA; ISO
- Hcn4 (hyperpolarization activated cyclic nucleotide-gated potassium channel 4): part of, IBA; ISO
